Organism: Homo sapiens
Source: Enrichr library Jensen COMPARTMENTS
Set type: proteins located in a subcellular compartment
Resource: http://compartments.jensenlab.org/

Genes (21):
ATP5F1E, ATP5IF1, DECR1, EEF1A1, ENG, EVI2A, GOLPH3, IL2RG, ME1, ME3, MGAM, PAFAH1B1, PGM1, PKLR, PKM, PRDX5, RBL1, SPEN, SPICE1, TMEM63C, WDTC1

Gene set: Leucoplast
